isopentenyl diphosphate biosynthetic process, mevalonate pathway
Canis lupus familiaris, Gene Ontology annotations

The chemical reactions and pathways resulting in the formation of isopentenyl diphosphate, via the intermediate mevalonate. This pathway converts acetate, in the form of acetyl-CoA, to isopentenyl diphosphate (IPP), the fundamental unit in isoprenoid biosynthesis, through a series of mevalonate intermediates.

Identifier: GO:0019287
Synonyms: Ac-MVA pathway; acetate-mevalonate pathway; isopentenyl diphosphate anabolism, mevalonate pathway; isopentenyl diphosphate biosynthetic process via mevalonate; isopentenyl diphosphate formation, mevalonate pathway; isopentenyl diphosphate synthesis, mevalonate pathway
Parent terms: is a acetyl-CoA metabolic process; is a isopentenyl diphosphate biosynthetic process
Aspect: biological process
Evidence codes: IBA biological aspect of ancestor; IEA electronic annotation

Genes annotated directly (4):
- MVK (mevalonate kinase): involved in, IBA; IEA
- HMGCS1 (3-hydroxy-3-methylglutaryl-CoA synthase 1): involved in, IEA
- PMVK (phosphomevalonate kinase): involved in, IBA; IEA
- MVD (mevalonate diphosphate decarboxylase): involved in, IEA; IBA
